# cilium movement

Organism: Xenopus tropicalis
Source: Gene Ontology annotations
Aspect: biological process
Evidence codes: IBA biological aspect of ancestor; IEA electronic annotation

The directed, self-propelled movement of a cilium.

Genes annotated directly (2):
- dnai1 (dynein, axonemal, intermediate chain 1): acts upstream of or within, IEA | involved in, IBA
- odad3 (outer dynein arm docking complex subunit 3): acts upstream of or within, IEA | involved in, IBA

Genes annotated directly: acts upstream of or within, IEA (6):
ccdc39, cfap221, cfap43, dnaaf4, dnah3, odad4

Genes annotated directly: involved in, IBA (11):
cfap70, cyb5d1, dnaaf5, dnai2, dnai4, hydin, nme5, odad1, rsph6a, spag6, ttc29

Further genes annotated to more specific terms (57):
ccdc40 spag17 spef2 LOC116409496 LOC105947023 tekt4 rsph9 dnaaf6 cfap46 ttll5 ropn1l cfap65 LOC101730911 LOC105946870 cep78 LOC116408257 ttc12 cfap206 ofd1 XB5950141 ttll3 LOC100490189 iqcg ints13 tpgs1
drc4 dnai3 LOC108648942 iqub LOC101734221 LOC116411000 cfap107 cfap61 LOC101730880 cfap157 dnaaf11 tekt2 ttll1 lztfl1 rfx3 armc2 LOC100496251 dnah12 dnah1 tekt1 cfap44 LOC101731483 LOC116409788 dnaaf19 LOC100489248
yif1b LOC100493511 drc7 cfap68 cfap47 tekt3 LOC116410516

Identifier: GO:0003341
Synonyms: microtubule-based flagellum movement
Parent terms: is a microtubule-based movement
Child terms with annotated genes: epithelial cilium movement involved in extracellular fluid movement (10); cilium movement involved in cell motility (52)
